Organism: Homo sapiens
Source: ChEA3, ARCHS4 co-expression library
Content: the 300 genes whose expression follows the factor's most closely across public RNA-seq samples

Co-expressed genes (300):
RTN1, FRRS1L, ZNF529, SERINC1, SLC4A10, GNG2, MLLT11, BEX1, REEP1, TTC3, PDE1A, PAK3, GRM7, HDGF, SVOP, MAGI2, PNMA2, VSTM2A, ZNF713, FAM153A, SYT1, ZNF382, MYT1L, LRRC59, U2AF2,
ATL1, CNTN1, GRIK2, GAD1, MAPK10, SCN3B, CLASP2, BEX2, MTCO1P21, SNAP25, NRXN3, EIF4G1, SZRD1, SLC7A14, SNTG1, ICA1L, GSTA4, GRIA4, ATP5MGP3, ANKS1B, WDR1, ZNF483, SCG3, FXYD6, GANAB,
NAP1L3, NXPH1, HNRNPAB, MRLN, RUFY3, KIF3A, NOVA1, RUFY2, LRRC49, BEX4, ZBTB8B, INPPL1, FAM153CP, PREPL, RPL12, NACC1, TMEM266, TSLIG3C, CTNNA2, SSBP2, HDLBP, CSRNP3, ZNF674, TRAF7, NOP9,
UNC80, PNMA8A, APH1A, GCN1, XKR4, SGIP1, UPF1, SCN2A, RAD23B, NAP1L5, TRIM28, RCC2, MAP2, NALCN, AHCY, P4HB, NOL4, RIMS2, FAM221A, GRIA3, SARAF, FLII, MOGS, YBX1, PLA2G4C,
WDR17, DYNC1I1, MLEC, TMEM35A, BLTP2, TUBA1A, ZNF793, HNRNPL, HCAR1, SND1, EIF3B, MARCHF6, TCF23, RIPPLY2, RPS6KL1, CTNNA1, MCF2L2, RAB3C, LMNB2, INA, DLGAP1, AKT1, RPL29, ZDHHC5, TKT,
FUT9, ST8SIA3, SLC32A1, FAM120A, AP4S1, PKD1L2, ELAVL4, FAM171B, IPO7, MYH9, TRMT9B, TMEM105, FER1L5, ADGRB3, TERF2IP, PLCB3, ADGRD2, PRKCSH, SCG5, SSRP1, CRMP1, CDH18, ELOCP28, PPP2R2B, ZNF774,
OPRD1, ZC2HC1A, ISY1-RAB43, KCNC2, GDAP1, AMN1, SCAI, ZNF667, MGAT4B, TMEM59L, SMG5, SYT14, CPE, TMOD2, KPNB1, ACIN1, LRRC36, JPT2, SH3GL2, GABRG2, FAXC, PKIA, HNRNPUL1, ATCAY, DAZAP1,
CDK5R1, ACSL6, GPRASP3, SLC4A2, TRIM73, LY6H, KIFAP3, GRIA1, ZNF383, ITFG1, CALR, ATAT1, SP1, ZNF737, MRPS17P1, SYT5, CADM2, FAM135B, GATAD2A, PKM, STXBP1, MYO1C, ACTN4, MORN3, CALM1,
RTN3, CERS2, H3-3B, BTBD8, ZDHHC15, DISP2, SCG2, KCNB1, EEF2, ELOCP4, NMTRS-TGA3-1, IGHD1-1, IGHD1-14, IGHD1-20, IGHD1-26, IGHD1-7, IGHD1OR15-1A, IGHD1OR15-1B, IGHD2-21, IGHD4-11, IGHD4-17, IGHD4-23, IGHD4-4, IGHD4OR15-4A, IGHD4OR15-4B,
IGHD5-12, IGHD5-18, IGHD5-24, IGHD5-5, IGHD5OR15-5A, IGHD5OR15-5B, IGHD6-13, IGHD6-19, IGHD6-25, IGHD6-6, IGHD7-27, IGHVIII-22-2, TRBD1, TRDD1, TRDD2, TRDD3, RAB1B, TRIM60P10Y, SLC39A7, CAPNS1, NAPB, NPFFR1, PRRC2A, IZUMO2, GABRA2,
BLCAP, KRTAP5-14P, IGHD3OR15-3A, IGHD3OR15-3B, PHACTR3, CSMD3, TSPY21P, TMEM50B, ZNF598, STMN4, HECW1, ELOCP13, PPFIA2, AKAP6, DDX25, CA5A, GFOD2, SERBP1, AP3B2, YWHAEP2, KCNV1, VARS1, LASP1, NMNAT2, PRPF19,
SUPT6H, SNAP91, RHOC, CCDC90B, PES1, JAKMIP2, ZNF99, CREG2, TLN1, PDIA4, MTND3P3, TSPY16P, LINC02210, SDF4, GABRG3, CROCCP3, RGS17, DDX54, RIMKLA, GABARAPL2, SPATA6L, EPM2AIP1, NCAPD2, IRAK1, IGHD2OR15-2A

Transcription factor: ZNF540 (zinc finger protein 540)
